Organism: Xenopus tropicalis
Source: Alliance of Genome Resources disease annotations
Evidence codes: IEA electronic annotation

Associated genes (3):
- anxa11 (annexin A11): implicated via orthology, IEA based on ANXA11 (Hsa), AnxB11 (Dme), Anxa11 (Mmu)
- anxa4 (annexin A4): implicated via orthology, IEA based on AnxB11 (Dme)
- anxa7 (annexin A7): implicated via orthology, IEA based on AnxB11 (Dme)

Disease: amyotrophic lateral sclerosis type 23
An amyotrophic lateral sclerosis that has material basis in heterozygous mutation in the ANXA11 gene on chromosome 10q22.
Identifier: DOID:0080225
Synonyms: ALS23; amyotrophic lateral sclerosis 23
Parent terms: is a amyotrophic lateral sclerosis
